Phenotype: Abnormal erythrocyte morphology
Species: Homo sapiens
Database: Human Phenotype Ontology gene annotations
Description: Any structural abnormality of erythrocytes (red-blood cells).
Identifier: HP:0001877
Synonyms: Abnormality of erythrocytes; Abnormality of red blood cells
Parent terms: is a Abnormality of blood and blood-forming tissues
Child terms with annotated genes: Polycythemia (33); Anemia (682); Abnormal reticulocyte morphology (87); Poikilocytosis (65); Blood group antigen abnormality (3); Anisocytosis (23); Abnormal hemoglobin (77); Abnormal number of erythroid precursors (53); Dysplastic erythropoesis (1); Abnormal red blood cell count (1); Abnormal hemoglobin concentration (22); Erythrocyte inclusion bodies (12); Abnormal mean corpuscular volume (67); Abnormal mean corpuscular hemoglobin concentration (25); Abnormal erythrocyte enzyme concentration or activity (49); Abnormal hematocrit (13); Increased RBC distribution width (5); Circulating nucleated red blood cells (2); Abnormal erythrocyte metabolite concentration (4); Abnormal erythrocyte adenosine triphosphate concentration (1)
Further genes annotated only to more specific terms: 739

Genes with this phenotype in their diseases (11):
- C1GALT1C1 (C1GALT1 specific chaperone 1): Tn polyagglutination syndrome (OMIM:300622)
- EPB41 (erythrocyte membrane protein band 4.1): Hereditary elliptocytosis (ORPHA:288, obligate)
- GYPC (glycophorin C (Gerbich blood group)): Hereditary elliptocytosis (ORPHA:288, obligate)
- HSPA9 (heat shock protein family A (Hsp70) member 9): autosomal dominant sideroblastic anemia (OMIM:182170)
- KIF23 (kinesin family member 23): Congenital dyserythropoietic anemia type III (ORPHA:98870, occasional)
- PKLR (pyruvate kinase L/R): Hemolytic anemia due to red cell pyruvate kinase deficiency (ORPHA:766, occasional)
- RACGAP1 (Rac GTPase activating protein 1): Congenital dyserythropoietic anemia type III (ORPHA:98870, occasional)
- RPS14 (ribosomal protein S14): Myelodysplastic syndrome associated with isolated del(5q) chromosome abnormality (ORPHA:86841, frequent)
- SLC2A1 (solute carrier family 2 member 1): Classic glucose transporter type 1 deficiency syndrome (ORPHA:71277, very frequent)
- SPTA1 (spectrin alpha, erythrocytic 1): Hereditary elliptocytosis (ORPHA:288, obligate)
- SPTB (spectrin beta, erythrocytic): Hereditary elliptocytosis (ORPHA:288, obligate)
